RFX3 (regulatory factor X3)
Homo sapiens, ChEA3 tissue library, innate immunity

Content: genes co-expressed with the factor in samples of this tissue

Co-expressed genes (300):
TMEM47, DACH1, PPP1R9A, NBEA, ZNF608, FAT3, FZD3, FIGN, LRRC4C, SOX9, ZIC3, GRIA4, TOX3, GRIA3, CSRNP3, MAGI1, ERBB4, ZFHX4, MYEF2, ZNF711, CLVS2, NFIA, SCN3A, MAP2, FNBP1L,
TRIM2, POU3F4, ADGRB3, TMEFF1, RUFY3, WNK3, KIF1B, ASXL3, MAGI3, PFN2, LRCH2, SOX11, KIAA1549L, ABI2, TMEM178B, PGAP1, THSD7A, KIF21A, GPM6B, ADGRL3, FLRT3, CTNND2, MAP6, SLC35F1, NTRK2,
AFDN, WNT3, PREX2, LIFR, TENM3, DDAH1, SCRN1, ANKRD50, ROBO1, QKI, DCC, VGLL3, LRP2, STOX2, DCX, ZIC1, VANGL2, NOS1AP, CACNA2D1, POU3F2, MPDZ, CRISPLD1, ROBO2, PEG3, RP3-403A15.5,
MBOAT2, MID1, TENM1, CACHD1, AKT3, CXADR, PPFIA2, PAX3, PAK3, MAPK10, FSTL5, MMP16, RELN, MEGF10, LRP6, GAB1, FIBIN, NEO1, CASD1, GLI3, CDH2, ADGRL2, TJP1, ANK2, PARD3B,
CASK, KIF3A, MN1, RUNX1T1, UNC5D, ZNF536, AKAP6, PCDHA6, PDE3A, SGCB, PCDH17, PYGO1, COL4A5, PCYT1B, ZNF532, SEMA6A, RFX4, PLCH1, EDNRB, RBFOX2, EFNB2, CHL1, NOL4, ELAVL2, RCN2,
PCDHB10, ENAH, KIF5C, PCDH10, ZIC5, PTPRD, MYH10, PNMA2, NRG3, EPB41L4B, DZIP1, WNT7A, IGFBPL1, PTPN21, CDO1, GRID2, ST8SIA1, FAM171B, YES1, DPP10, GRIA1, CXXC4, CNTN1, PCDH7, SOX1,
DCLK1, RAB3C, MAP1B, SERTAD4, ARHGAP21, SOX4, KIAA1549, PDZRN3, EML5, LRRC7, EPHA5, DLG2, ABAT, PTPRZ1, CRB2, RCN1, SCHIP1, KIT, TTC3, NEUROG2, APP, CCDC102B, GREB1L, SDK1, PPP1R3C,
NOVA2, EBF2, AUTS2, DCLK2, PCDHB2, NR3C2, ID4, KIF5A, NMNAT2, ADCY1, LRP4, SMARCA1, NCAM2, GPR161, GOLGA2P10, NOVA1, FAT4, DLG5, PRICKLE2, JAM2, SYT11, NUDT3, ARK2C, SLC16A14, HMGN1,
SPTBN1, SNAP91, TMEM200C, SCAMP1, LRRN3, MTURN, CNTN2, NFIB, LRATD1, ADCYAP1R1, CNTN4, FBXO11, RFTN2, CADM2, PCDHGB7, YAP1, IRX2, SLAIN1, IRS1, SYT1, KIAA0408, RSF1, SNCAIP, LSM14A, PTN,
PCLO, GAREM1, NAP1L1, NSD3, FAM171A1, NCKAP1, ELMOD1, ST8SIA2, DYNC1LI2, TRPC1, SORBS1, GRIA2, PHF21B, TAGLN3, MCC, TCAF1, TENM2, KCNQ3, PLPPR5, RCOR2, MSL1, WASF3, PLPPR4, CNN3, EGLN1,
ZIC4, TMEFF2, ARL10, ZNF354C, PTPRG, NPAS3, GOLGA6L9, GPM6A, TMTC2, NAP1L3, POU3F3, CBX1, TUBB2B, TNKS, USP22, SCN3B, NCKAP5, PIK3R3, SEPTIN11, CADM3, NADK2, NREP, SRGAP3, NINL, SEPTIN3,
TFAP2B, PCDHB5, LRRN1, NRXN1, NR2F2, B3GALNT1, PABPC5, TSPAN5, ZIC2, LRRTM2, MORN4, KLHL23, CAMK4, ZFYVE9, NLGN4X, PDE1C, PLP1, DPYSL3, COL11A1, MAP9, RBFOX1, MDGA2, TMEM132C, GNG2, MYT1L
